Organism: Homo sapiens
Source: Harmonizome dataset DISEASES Experimental Gene-Disease Association Evidence Scores 2025
Set type: disease
Association: gene-disease associations by integrating evidence from experimental studies
Measurement: genetic association by data aggregation from genome-wide association and other genetic association studies

Genes (62):
- UGT1A6 (UDP glucuronosyltransferase family 1 member A6)
- UGT1A7 (UDP glucuronosyltransferase family 1 member A7)
- MROH2A (maestro heat like repeat family member 2A)
- UGT1A4 (UDP glucuronosyltransferase family 1 member A4)
- UGT1A9 (UDP glucuronosyltransferase family 1 member A9)
- UGT1A8 (UDP glucuronosyltransferase family 1 member A8)
- HJURP (Holliday junction recognition protein)
- UGT1A10 (UDP glucuronosyltransferase family 1 member A10)
- UGT1A1 (UDP glucuronosyltransferase family 1 member A1)
- WWTR1 (WW domain containing transcription regulator 1)
- TM4SF4 (transmembrane 4 L six family member 4)
- LRPPRC (leucine rich pentatricopeptide repeat containing)
- ABCG8 (ATP binding cassette subfamily G member 8)
- DYNC2LI1 (dynein cytoplasmic 2 light intermediate chain 1)
- ABCG5 (ATP binding cassette subfamily G member 5)
- PLEKHH2 (pleckstrin homology, MyTH4 and FERM domain containing H2)
- NSMAF (neutral sphingomyelinase activation associated factor)
- SDCBP (syndecan binding protein)
- CYP7A1 (cytochrome P450 family 7 subfamily A member 1)
- UBXN2B (UBX domain protein 2B)
- CPS1 (carbamoyl-phosphate synthase 1)
- RASIP1 (Ras interacting protein 1)
- SACK1E (scaffolding CK1 anchoring protein E)
- FGF21 (fibroblast growth factor 21)
- MAMSTR (MEF2 activating motif and SAP domain containing transcriptional regulator)
- CA11 (carbonic anhydrase 11 (inactive))
- RPL18 (ribosomal protein L18)
- IZUMO1 (izumo sperm-oocyte fusion 1)
- BCAT2 (branched chain amino acid transaminase 2)
- FUT1 (fucosyltransferase 1 (H blood group))
- NTN5 (netrin 5)
- DBP (D-box binding PAR bZIP transcription factor)
- FUT2 (fucosyltransferase 2 (H blood group))
- SPACA4 (sperm acrosome associated 4)
- SPHK2 (sphingosine kinase 2)
- REEP3 (receptor accessory protein 3)
- JMJD1C (jumonji domain containing 1C)
- NDUFA11 (NADH:ubiquinone oxidoreductase subunit A11)
- DUS3L (dihydrouridine synthase 3 like)
- CATSPERD (catsper channel auxiliary subunit delta)
- CAPS (calcyphosine)
- RANBP3 (RAN binding protein 3)
- FUT6 (fucosyltransferase 6)
- NRTN (neurturin)
- VMAC (vimentin type intermediate filament associated coiled-coil protein)
- PRR22 (proline rich 22)
- FUT3 (fucosyltransferase 3 (Lewis blood group))
- FUT5 (fucosyltransferase 5)
- VPS13B (vacuolar protein sorting 13 homolog B)
- DCLK2 (doublecortin like kinase 2)
- LRBA (LPS responsive beige-like anchor protein)
- MAB21L2 (mab-21 like 2)
- TNRC6B (trinucleotide repeat containing adaptor 6B)
- PTPN3 (protein tyrosine phosphatase non-receptor type 3)
- ANO1 (anoctamin 1)
- ADSL (adenylosuccinate lyase)
- FGF3 (fibroblast growth factor 3)
- CROT (carnitine O-octanoyltransferase)
- SGSM3 (small G protein signaling modulator 3)
- ABCB1 (ATP binding cassette subfamily B member 1)
- ABCB4 (ATP binding cassette subfamily B member 4)
- MRTFA (myocardin related transcription factor A)

Gene list: Cholelithiasis
Presence or formation of GALLSTONES in the BILIARY TRACT, usually in the gallbladder (CHOLECYSTOLITHIASIS) or the common bile duct (CHOLEDOCHOLITHIASIS). (Experimental Factor Ontology, EFO_0004799)
